Phenotype: decreased cellular triglyceride level during vegetative growth
Species: Schizosaccharomyces pombe
Database: PomBase single-locus phenotype annotations
Description: A cell phenotype observed in the vegetative growth phase of the life cycle in which the amount of one or more triglycerides measured in a cell is lower than normal.
Identifier: FYPO:0005585
Synonyms: decreased cellular TAG level during vegetative growth; decreased cellular triacylglycerol level during vegetative growth; reduced cellular triglyceride level during vegetative growth
Parent terms: is a decreased level of substance in cell during vegetative growth
Child terms with annotated genes: triglyceride absent from cell (1)

Genes whose perturbation gives this phenotype (6):
- dga1 (diacylglycerol O-acyltransferase Dga1): dga1delta (deletion, microscopy) PMID:26990381; dga1delta (deletion, Substance quantification) PMID:28282432
- mga2 (IPT/TIG ankyrin repeat-containing transcription regulator): mga2delta (deletion, Substance quantification) PMID:27053105
- ned1 (lipin, phosphatidate phosphatase Ned1): ned1delta (deletion, Substance quantification) PMID:36695178
- nem1 (Nem1-Spo7 phosphatase complex catalytic subunit Nem1): nem1delta (deletion, Substance quantification) PMID:36695178
- nem2 (protein phosphatase regulator Nem2): nem2delta (deletion, Substance quantification) PMID:36695178
- plh1 (phospholipid--diacylglycerol acyltransferase Plh1): plh1delta (deletion, microscopy) PMID:26990381; plh1delta (deletion, Substance quantification) PMID:28282432

Further genes annotated to more specific terms (1):
cwh43
